Set: Manic Symptom
Species: Homo sapiens
Database: Harmonizome dataset DisGeNET Gene-Phenotype Associations
Link: https://www.disgenet.org/browser/0/1/0/C0746402
Set type: phenotype
Association: gene-phenotype associations curated from genetic association studies
Measurement: genetic association by data aggregation from genome-wide association and other genetic association studies

Genes (16):
ANKK1 ENO2 PDLIM5 KMO DTNBP1 COMT ATF7IP HTR2A EIF4EBP1 CSRP1 IL6 DAOA DLX4 P2RX7 FASTK DRD2
